Disease: Citrullinemia
Species: Homo sapiens
Database: DisGeNET, all sources
UMLS: C0175683
Class: Disease or Syndrome

Score 0.3 or more (1):
- ASS1 (argininosuccinate synthase 1)

Score 0.1 to 0.3 (1):
AASS

Score below 0.1, mostly text-mined (5):
SLC25A13, ARSD, OTC, PRMT7, SLC25A33
